# ERLIN2

Organism: Homo sapiens
Source: miEAA, miRTarBase mature

microRNAs (6):
hsa-miR-16-5p hsa-miR-34a-5p hsa-miR-30c-5p hsa-miR-93-5p hsa-miR-326 hsa-miR-192-5p
